Organism: Homo sapiens
Source: Gene Ontology annotations
Aspect: biological process
Evidence codes: IDA direct assay; IEA electronic annotation; IMP mutant phenotype; ISS sequence or structural similarity

Genes annotated directly (3):
- TAC4 (tachykinin precursor 4): involved in, IDA PMID:17655832
- TAC1 (tachykinin precursor 1): involved in, IDA PMID:17655832
- PRDM12 (PR/SET domain 12): acts upstream of or within, IMP PMID:26005867

Genes annotated directly: involved in, IEA (10):
ADORA1, CARTPT, CXCL12, HTR2A, NTRK1, NTSR1, SCN10A, SCN11A, SCN9A, TRPV1

Genes annotated directly: involved in, ISS; IEA (4):
ANO1, EPHB1, MMP24, SCRN3

GO term: detection of temperature stimulus involved in sensory perception of pain
The series of events involved in the perception of pain in which a temperature stimulus is received and converted into a molecular signal.
Identifier: GO:0050965
Synonyms: perception of pain, detection of temperature stimulus; perception of pain, sensory detection of temperature stimulus; perception of pain, sensory transduction of temperature stimulus; sensory detection of temperature stimulus during perception of pain; sensory detection of thermal stimulus during sensory perception of pain; sensory perception of pain, sensory detection of thermal stimulus
Parent terms: is a detection of temperature stimulus involved in sensory perception; part of sensory perception of pain
